Organism: Mus musculus
Source: MSigDB 2026.2.Mm, GO cellular component

Members (8):
Uimc1, Brca1, Brcc3dc, Brcc3, Babam2, Bard1, Babam1, Abraxas1

Gene set: GOCC_BRCA1_A_COMPLEX
BRCA1-A complex
Exact source: GO:0070531
